# microtubule polymerization or depolymerization

Organism: Schizosaccharomyces pombe
Source: Gene Ontology annotations
Aspect: biological process
Evidence codes: IEA electronic annotation

Assembly or disassembly of microtubules by the addition or removal of tubulin heterodimers from a microtubule.

Genes annotated directly (2):
- alp14 (microtubule polymerase alp14): involved in, IEA
- dis1 (TOG/XMAP215 microtubule plus end tracking polymerase Dis1): involved in, IEA

Further genes annotated to more specific terms (14):
alp4, peg1, gfh1, gtb1, klp5, alp6, alp7, alp16, mcp1, dam1, klp6, mzt1, mto1, mod21

Identifier: GO:0031109
Synonyms: microtubule dynamics
Parent terms: is a microtubule cytoskeleton organization
Child terms with annotated genes: microtubule depolymerization (6); microtubule polymerization (11)
